Relations of Homo sapiens PLEKHM3 in curated interaction databases, through Pathway Commons

PLEKHM3 interacts with ATAD3C (BioGRID) [PMID 33961781]; BRAF (BioGRID) [PMID 33961781]; CANX (BioGRID) [PMID 33961781]; CUL3 (BioGRID) [PMID 35563538]; DDX39A (BioGRID) [PMID 32393512]; DEF8 (BioGRID) [PMID 33961781]; ENDOD1 (BioGRID) [PMID 33961781]; KIAA1549 (BioGRID) [PMID 33961781]; KIF1A (BioGRID) [PMID 33961781]; LAMP2 (BioGRID) [PMID 34079125]; LAMP3 (BioGRID) [PMID 34079125]; LAMTOR1 (BioGRID) [PMID 34079125]; LTK (IntAct/BioGRID) [PMID 35384245]; MGAT5B (BioGRID) [PMID 33961781]; PCNA (IntAct) [PMID 26030842]; PTPN11 (IntAct) [PMID 35384245]; RAB7A (BioGRID) [PMID 34432599]; RAB9A (IntAct/BioGRID) [PMID 29568061, 34079125]; RMND1 (BioGRID) [PMID 33961781]; SFN (IntAct) [PMID 36931259]; VIRMA (BioGRID) [PMID 29507755]; XPO4 (BioGRID) [PMID 33961781]; YWHAB (IntAct/BioGRID) [PMID 36931259]; YWHAE (IntAct/BioGRID) [PMID 35271311, 36931259]; YWHAG (IntAct/BioGRID) [PMID 28514442, 33961781, 35271311, 36931259].
PLEKHM3 interacts with YWHAH (IntAct/BioGRID) [PMID 28514442, 33961781, 36931259]; YWHAQ (IntAct/BioGRID) [PMID 28514442, 33961781, 36931259]; YWHAZ (IntAct/BioGRID) [PMID 35271311, 36931259].